Organism: Mus musculus
Source: Alliance of Genome Resources curated wild-type expression
Aspect: anatomical structure

Genes expressed here (22):
- Axin2 (axin 2): (TS28, RNA in situ)
- Cd24a (CD24a antigen): (TS28, RNA in situ)
- Cdh1 (cadherin 1): (TS28, RNA in situ)
- Dnmt1 (DNA methyltransferase 1): (TS28, RNA in situ)
- Dnmt3a (DNA methyltransferase 3A): (TS28, RNA in situ)
- Dnmt3b (DNA methyltransferase 3B): (TS28, RNA in situ)
- Kdm1a (lysine (K)-specific demethylase 1A): (TS28, RNA in situ)
- Krt14 (keratin 14): (TS28, immunohistochemistry) PMID:21624358
- Lef1 (lymphoid enhancer binding factor 1): (TS28, RNA in situ)
- Lrp5 (low density lipoprotein receptor-related protein 5): (TS28, RNA in situ)
- Nkx3-1 (NK3 homeobox 1): (TS28, RNA in situ)
- Rspo1 (R-spondin 1): (TS28, RNA in situ)
- Rspo4 (R-spondin 4): (TS28, RNA in situ)
- Sprr1a (small proline-rich protein 1A): (TS28, RNA in situ)
- Trp63 (transformation related protein 63): (TS28, immunohistochemistry) PMID:21624358
- Wif1 (Wnt inhibitory factor 1): (TS28, RNA in situ)
- Wnt10a (WNT family member 10A): (TS28, RNA in situ)
- Wnt10b (WNT family member 10B): (TS28, RNA in situ)
- Wnt16 (WNT family member 16): (TS28, RNA in situ)
- Wnt3a (WNT family member 3A): (TS28, RNA in situ)
- Wnt4 (WNT family member 4): (TS28, RNA in situ)
- Wnt6 (WNT family member 6): (TS28, RNA in situ)

Structure: basal epithelium of ventral prostate
Identifier: EMAPA:29842
Parent terms: part of ventral prostatic epithelium
